Organism: Homo sapiens
Source: Gene Ontology annotations
Aspect: biological process
Evidence codes: IBA biological aspect of ancestor; IDA direct assay; IEA electronic annotation; IEP expression pattern; IGI genetic interaction; ISS sequence or structural similarity; NAS non-traceable author statement; TAS traceable author statement

Genes annotated directly (19):
- TREM2 (triggering receptor expressed on myeloid cells 2): involved in, ISS (occurs in piriform cortex; occurs in hippocampal formation); ISS (part of regulation of amyloid-beta clearance); ISS (part of cellular response to lipopolysaccharide); IEA; 1 more
- C5AR1 (complement C5a receptor 1): involved in, ISS (occurs in brain; occurs in cortex); IEA
- APP (amyloid beta precursor protein): involved in, IGI with AGER (occurs in cerebral cortex; happens during late adult stage; occurs in hippocampal formation; happens during late adult stage) PMID:15457210; IDA PMID:18723082; IGI with UniProtKB:Q62151 PMID:22406537
- AZU1 (azurocidin 1): involved in, IEP PMID:12465046
- TNF (tumor necrosis factor): involved in, NAS PMID:26753638; ISS; IEA
- AIF1 (allograft inflammatory factor 1): involved in, NAS PMID:17011575
- C1QA (complement C1q A chain): involved in, ISS (occurs in hippocampal formation; occurs in amyloid-beta complex); IEA
- MAPT (microtubule associated protein tau): involved in, TAS (occurs in extracellular region) PMID:26363795
- AGER (advanced glycosylation end-product specific receptor): involved in, IGI with APP (occurs in cerebral cortex; happens during late adult stage; occurs in hippocampal formation; happens during late adult stage) PMID:15457210; IBA; IEA; ISS PMID:22406537
- CLU (clusterin): involved in, IDA PMID:15857407
- ITGAM (integrin subunit alpha M): involved in, ISS (occurs in midbrain; part of cellular response to stress)
- JAK2 (Janus kinase 2): involved in, ISS (occurs in microglial cell); IEA
- IFNGR1 (interferon gamma receptor 1): involved in, ISS (occurs in hippocampal formation; occurs in cerebral cortex); IEA
- IFNG (interferon gamma): involved in, IGI with APP, MAPT, PSEN1 (occurs in hippocampal formation) PMID:19808651; IGI with ComplexPortal:CPX-1062 (occurs in microglial cell; occurs in cerebral cortex) PMID:7715705; ISS (occurs in microglial cell); ISS (occurs in hippocampal formation); 2 more
- SNCA (synuclein alpha): involved in, TAS (has input PPARGC1A) PMID:24252804
- ITGB2 (integrin subunit beta 2): involved in, NAS (part of cellular response to stress) PMID:18981141
- FPR2 (formyl peptide receptor 2): involved in, ISS (part of cellular response to amyloid-beta)
- CX3CL1 (C-X3-C motif chemokine ligand 1): involved in, ISS
- MIR181C (microRNA 181c): involved in, ISS

Genes annotated directly: involved in, IEA (7):
- IL13 (interleukin 13)
- TLR9 (toll like receptor 9)
- IFNGR2 (interferon gamma receptor 2)
- IL10 (interleukin 10)
- TLR1 (toll like receptor 1)
- IL10RA (interleukin 10 receptor subunit alpha)
- TLR6 (toll like receptor 6)

Complexes and other annotated entities (5):
- Amyloid-beta protein 40/42 oligomeric complex: involved in, IGI with UniProtKB:Q99NH8 (occurs in microglial cell) PMID:29518356
- Amyloid-beta protein 40/42 complex: involved in, IGI with UniProtKB:P01580 (occurs in microglial cell; occurs in cerebral cortex) PMID:7715705
- Amyloid-beta protein 40 oligomeric complex: involved in, IGI with UniProtKB:P98086 PMID:27033548
- Integrin alphaM-beta2 complex: involved in, ISS (occurs in midbrain; part of cellular response to stress)
- Amyloid-beta protein 42 oligomeric complex: involved in, IDA (happens during late adult stage) PMID:28912710

Further genes annotated to more specific terms (7):
IL33, IL1R1, CX3CR1, TYROBP, IL1RAP, GRN, IL1B

GO term: microglial cell activation
The change in morphology and behavior of a microglial cell resulting from exposure to a cytokine, chemokine, cellular ligand, or soluble factor.
Identifier: GO:0001774
Parent terms: is a leukocyte activation involved in inflammatory response; is a macrophage activation; is a glial cell activation
Child terms with annotated genes: microglial cell activation involved in immune response (8)
